Set: mitotic sister chromatid segregation
Species: Homo sapiens
Database: Harmonizome dataset GO Biological Process Annotations 2015
Description: The cell cycle process in which replicated homologous chromosomes are organized and then physically separated and apportioned to two sets during the mitotic cell cycle. Each replicated chromosome, composed of two sister chromatids, aligns at the cell equator, paired with its homologous partner. One homolog of each morphologic type goes into each of the resulting chromosome sets. (Gene Ontology, GO_0000070)
Link: http://amigo.geneontology.org/amigo/term/GO:0000070
Set type: biological process

Genes (20):
BUB3, CIT, ESPL1, INO80, KIF18B, KIF25, KIFC1, KLHL22, KNSTRN, MAD2L1, NDC80, NEK2, NUSAP1, PLK1, SMC1A, SMC4, SPAG5, ZNF207, ZW10, ZWINT
